Organism: Danio rerio
Source: Alliance of Genome Resources curated wild-type expression
Aspect: zebrafish anatomy

Genes expressed here (16):
- alcama (activated leukocyte cell adhesion molecule a): (Hatching:Long-pec, immunohistochemistry) PMID:21778427; (Hatching:Long-pec, immunohistochemistry) PMID:21896629
- cdh5 (cadherin 5): (Hatching:Pec-fin, RNA in situ) PMID:23418350; (Larval:Protruding-mouth, RNA in situ) PMID:23418350; 1 more
- dll4 (delta like canonical Notch ligand 4): (Hatching:Pec-fin, RNA in situ) PMID:23418350; (Larval:Protruding-mouth, RNA in situ) PMID:23418350
- fzd9b (frizzled class receptor 9b): (Hatching:Long-pec, RNA in situ) PMID:34610316
- has2 (hyaluronan synthase 2): (Pharyngula:Prim-15, RNA in situ) PMID:21778427; (Pharyngula:Prim-5, RNA in situ) PMID:19506109
- itga5 (integrin subunit alpha 5): (Hatching:Long-pec, RNA in situ) PMID:30635353
- itgb1b (integrin subunit beta 1b): (Hatching:Long-pec, RNA in situ) PMID:30635353
- klf2a (KLF transcription factor 2a): (Larval:Day 4, RNA in situ) PMID:29364115; (Larval:Protruding-mouth, RNA in situ) PMID:36639367; 2 more
- klf2b (KLF transcription factor 2b): (Larval:Protruding-mouth, RNA in situ) PMID:36639367
- klf4 (KLF transcription factor 4): (Larval:Protruding-mouth, RNA in situ) PMID:21730303
- mir23a-1 (microRNA 23a-1): (Hatching:Long-pec, RNA in situ) PMID:21778427
- nfatc1 (nuclear factor of activated T cells 1): (Larval:Protruding-mouth, RNA in situ) PMID:22119054
- notch1b (notch receptor 1b): (Hatching:Long-pec, RNA in situ) PMID:23533583; (Hatching:Long-pec, RNA in situ) PMID:21937601; 22 more
- nr4a2b (nuclear receptor subfamily 4, group A, member 2b): (Hatching:Long-pec, RNA in situ) PMID:38748804
- prkd2 (protein kinase D2): (Larval:Protruding-mouth, RNA in situ) PMID:21730303
- spp1 (secreted phosphoprotein 1): (Larval:Protruding-mouth, RNA in situ) PMID:21730303; (Larval:Protruding-mouth, RNA in situ) PMID:19890913; 3 more

Structure: atrioventricular canal endocardium
Endocardium that is part of the atrioventricular canal.
Identifier: ZFA:0001616
Parent terms: is a endocardium; part of atrioventricular canal
